# Extrapyramidal Disorders

Organism: Homo sapiens
Source: DisGeNET, all sources
Class: Disease or Syndrome

Score 0.3 or more (12):
- PRL (prolactin)
- CYP2D6 (cytochrome P450 family 2 subfamily D member 6 (gene/pseudogene))
- DRD2 (dopamine receptor D2)
- DRD3 (dopamine receptor D3)
- HTR2A (5-hydroxytryptamine receptor 2A)
- PDGFB (platelet derived growth factor subunit B)
- PDGFRB (platelet derived growth factor receptor beta)
- SLC20A2 (solute carrier family 20 member 2)
- PDE8B (phosphodiesterase 8B)
- XPR1 (xenotropic and polytropic retrovirus receptor 1)
- MICU1 (mitochondrial calcium uptake 1)
- SLC19A3 (solute carrier family 19 member 3)

Score below 0.1, mostly text-mined (15):
AKT1 BDNF CP TOR1A GCH1 HTR2C ABCB1 PLA2G1B RGS2 SLC6A3 YWHAZ PLA2G6 PANK2 PLB1 LOC107987479

UMLS: C0015371
